# moderate generalized osteoporosis

Organism: Homo sapiens
Source: Harmonizome dataset GWASdb SNP-Phenotype Associations
Set type: phenotype
Association: gene-phenotype associations by manual GWAS curation
Measurement: genetic association by data aggregation from genome-wide association and other genetic association studies

Moderate osteoporosis. (Human Phenotype Ontology, HP_0005653)

Genes (18):
- ALDH7A1 (aldehyde dehydrogenase 7 family member A1)
- FTCDNL1 (formiminotransferase cyclodeaminase N-terminal like)
- COL4A2 (collagen type IV alpha 2 chain)
- MECOM (MDS1 and EVI1 complex locus)
- RAP1A (RAP1A, member of RAS oncogene family)
- TBC1D8 (TBC1 domain family member 8)
- AKAP6 (A-kinase anchoring protein 6)
- OSBPL1A (oxysterol binding protein like 1A)
- SOX6 (SRY-box transcription factor 6)
- DOK6 (docking protein 6)
- TNR (tenascin R)
- MCM8 (minichromosome maintenance 8 homologous recombination repair factor)
- PIGZ (phosphatidylinositol glycan anchor biosynthesis class Z (Gwada blood group))
- WDFY4 (WDFY family member 4)
- TBC1D22A (TBC1 domain family member 22A)
- EEF1DP3 (eukaryotic translation elongation factor 1 delta pseudogene 3)
- LIN28B (lin-28 RNA binding posttranscriptional regulator B)
- LRP1B (LDL receptor related protein 1B)

Link: http://jjwanglab.org/gwasdb/gwasdb2/gwasdb2/go_trait/HP:0005653
